Gene set: PMC4339807-srep08542-s1.doc-0-ABL1 ABL1
Species: Homo sapiens
Database: Enrichr library Rummagene kinases
Study: PMC4339807
Set type: gene sets mined from supplementary tables of open-access papers
Resource: https://rummagene.com/

Genes (51):
ARID5B, CDKN2C, CYLD, AKT1, ARID1B, ALK, ARID2, CTNNB1, CTCF, CCND1, BRAF, CIC, CHEK2, ATR, ATM, B4GALT3, DNMT1, BAP1, ACVR2A, CASP8, CREBBP, ARHGAP35, CEBPA, DNMT3A, CRLF2,
CDKN1B, CDKN1A, AR, BCL2, CSF1R, CBL, ASXL1, APC, DAXX, BRCA2, CDH1, CDC73, CBFB, CARD11, EGFR, AJUBA, CDKN2A, BRCA1, CDK12, B2M, BCOR, ATRX, AXIN2, ARID1A, AXIN1,
ACVR1B
